Organism: Xenopus tropicalis
Source: Gene Ontology annotations
Aspect: biological process
Evidence codes: IBA biological aspect of ancestor

Genes annotated directly (1):
- prnp (prion protein): involved in, IBA

GO term: cellular response to copper ion
Any process that results in a change in state or activity of a cell (in terms of movement, secretion, enzyme production, gene expression, etc.) as a result of a copper ion stimulus.
Identifier: GO:0071280
Synonyms: cellular response to copper
Parent terms: is a response to copper ion; is a cellular response to metal ion
